Organism: Homo sapiens
Source: miEAA, GO Annotations indirect mature

microRNAs (35):
- hsa-miR-6821-3p
- hsa-miR-16-5p
- hsa-miR-148b-3p
- hsa-miR-130b-3p
- hsa-miR-4705
- hsa-miR-6511b-3p
- hsa-miR-4295
- hsa-miR-148a-3p
- hsa-miR-21-5p
- hsa-miR-92a-3p
- hsa-miR-301a-3p
- hsa-miR-3934-5p
- hsa-miR-130a-3p
- hsa-miR-216a-5p
- hsa-miR-10a-5p
- hsa-miR-6511a-3p
- hsa-miR-125a-3p
- hsa-miR-4777-3p
- hsa-miR-103b
- hsa-miR-6787-3p
- hsa-miR-6790-3p
- hsa-miR-4284
- hsa-miR-378a-5p
- hsa-miR-30c-5p
- hsa-miR-193b-3p
- hsa-miR-764
- hsa-miR-6854-5p
- hsa-miR-301b-3p
- hsa-miR-454-3p
- hsa-miR-640
- hsa-miR-3666
- hsa-miR-3614-3p
- hsa-miR-6736-3p
- hsa-miR-26b-5p
- hsa-miR-152-3p

microRNA set: positive regulation of NK T cell activation (GO:0051135)
